Therapeutic Target Database, clinical trial target

Drugs by highest clinical status
Phase 4: Ozagrel
Phase 3: Losmapimod (inhibitor)
Phase 2a: VX-702 (modulator)
Phase 2: Dilmapimod (inhibitor); VX-745 (inhibitor)
Patented: PMID25991433-Compound-O2 (inhibitor); PMID25991433-Compound-L2 (inhibitor); PMID25991433-Compound-L3 (inhibitor); PMID25991433-Compound-L1 (inhibitor); PMID25991433-Compound-F2 (inhibitor); PMID25991433-Compound-A1 (inhibitor)
Discontinued in Phase 2: PAMAPIMOD (inhibitor)
Discontinued in Phase 1: R-1487 (inhibitor); FR167653 (inhibitor); SB-242235 (inhibitor); SB 235699 (inhibitor)
Terminated: SC-102 (inhibitor); SB220025 (inhibitor); SB 203580 (inhibitor)
Investigative: 9-Benzyl-6-phenylsulfanyl-9H-purine (inhibitor); N-(3-(trifluoromethyl)benzyl)-4-phenoxybenzamide (inhibitor); UCB-1277763 (inhibitor); Small molecule 34 (inhibitor); SB-218655 (inhibitor); 9-Benzyl-6-(4-fluoro-phenylsulfanyl)-9H-purine (inhibitor); 6-Phenylsulfanyl-9H-purine (inhibitor); Talmapimod (modulator); N-(4-fluorobenzyl)-N-(pyridin-4-yl)-2-naphthamide (inhibitor); Dihydro-quinolinone (inhibitor); (5-amino-1-phenyl-1H-pyrazol-4-yl)phenylmethanone (inhibitor); 3-(1-NAPHTHYLMETHOXY)PYRIDIN-2-AMINE (inhibitor); PMID22521646C12 (inhibitor); N-(4-methyl-benzyl)-4-phenoxy-benzamide (inhibitor); 2-Chlorophenol (inhibitor); GSK-280 (inhibitor); SB-216995 (inhibitor); N-(4-(trifluoromethyl)benzyl)-4-phenoxybenzamide (inhibitor); PHA-666859 (inhibitor); 9-(4-Fluoro-benzyl)-6-phenylsulfanyl-9H-purine (inhibitor); SB-227931 (inhibitor); N-(3-(trifluoromethoxy)benzyl)-4-phenoxybenzamide (inhibitor); 6-(4-Fluoro-phenylsulfanyl)-9H-purine (inhibitor); 4-PHENOXY-N-(PYRIDIN-2-YLMETHYL)BENZAMIDE (inhibitor); DP-802 (inhibitor); Ro-3201195 (inhibitor); 4-(2-Ethyl-4-m-tolyl-thiazol-5-yl)-pyridine (inhibitor); Triazolopyridine (inhibitor); 3-(Benzyloxy)Pyridin-2-Amine (inhibitor); 6-Benzylsulfanyl-9H-purine (inhibitor); Phenyl-(3-phenyl-1H-indazol-6-yl)-amine (inhibitor); IN-1130 (inhibitor); 4-Phenylsulfanyl-7H-pyrrolo[2,3-d]pyrimidine (inhibitor); Tyrphostin ag-1478 (inhibitor); RWJ-68354 (inhibitor); GW-788388 (inhibitor); IN-1166 (inhibitor); Oxindole 94 (inhibitor); ZM-336372 (inhibitor); ML-3375 (inhibitor); 6-o-tolylquinazolin-2-amine (inhibitor); ML-3403 (inhibitor); L-779450 (inhibitor); ML-3163 (inhibitor); KT-5720 (inhibitor); PD-0173956 (inhibitor); PD-0166326 (inhibitor); STAUROSPORINONE (inhibitor); Ro31-8220 (inhibitor); KN-62 (inhibitor); CI-1040 (inhibitor); 4,5,6,7-tetrabromo-1H-benzo[d][1,2,3]triazole (inhibitor); B-Octylglucoside (inhibitor); 4-[(3,5-diamino-1H-pyrazol-4-yl)diazenyl]phenol (inhibitor); Bisindolylmaleimide-I (inhibitor); RO-316233 (inhibitor)

Function: MAPK14 is one of the four p38 MAPKs which play an important role in the cascades of cellular responses evoked by extracellular stimuli such as proinflammatory cytokines or physical stress leading to direct activation of transcription factors. Accordingly, p38 MAPKs phosphorylate a broad range of proteins and it has been estimated that they may have approximately 200 to 300 substrates each. Some of the targets are downstream kinases which are activated through phosphorylation and further phosphorylate additional targets. RPS6KA5/MSK1 and RPS6KA4/MSK2 can directly phosphorylate and activate transcription factors such as CREB1, ATF1, the NF-kappa-B isoform RELA/NFKB3, STAT1 and STAT3, but can also phosphorylate histone H3 and the nucleosomal protein HMGN1. RPS6KA5/MSK1 and RPS6KA4/MSK2 play important roles in the rapid induction of immediate-early genes in response to stress or mitogenic stimuli, either by inducing chromatin remodeling or by recruiting the transcription machinery. On the other hand, two other kinase targets, MAPKAPK2/MK2 and MAPKAPK3/MK3, participate in the control of gene expression mostly at the post-transcriptional level, by phosphorylating ZFP36 (tristetraprolin) and ELAVL1, and by regulating EEF2K, which is important for the elongation of mRNA during translation. MKNK1/MNK1 and MKNK2/MNK2, two other kinases activated by p38 MAPKs, regulate protein synthesis by phosphorylating the initiation factor EIF4E2. MAPK14 interacts also with casein kinase II, leading to its activation through autophosphorylation and further phosphorylation of TP53/p53. In the cytoplasm, the p38 MAPK pathway is an important regulator of protein turnover. For example, CFLAR is an inhibitor of TNF-induced apoptosis whose proteasome-mediated degradation is regulated by p38 MAPK phosphorylation. In a similar way, MAPK14 phosphorylates the ubiquitin ligase SIAH2, regulating its activity towards EGLN3. MAPK14 may also inhibit the lysosomal degradation pathway of autophagy by interfering with the intracellular trafficking of the transmembrane protein ATG9. Another function of MAPK14 is to regulate the endocytosis of membrane receptors by different mechanisms that impinge on the small GTPase RAB5A. In addition, clathrin-mediated EGFR internalization induced by inflammatory cytokines and UV irradiation depends on MAPK14-mediated phosphorylation of EGFR itself as well as of RAB5A effectors. Ectodomain shedding of transmembrane proteins is regulated by p38 MAPKs as well. In response to inflammatory stimuli, p38 MAPKs phosphorylate the membrane-associated metalloprotease ADAM17. Such phosphorylation is required for ADAM17-mediated ectodomain shedding of TGF-alpha family ligands, which results in the activation of EGFR signaling and cell proliferation. Another p38 MAPK substrate is FGFR1. FGFR1 can be translocated from the extracellular space into the cytosol and nucleus of target cells, and regulates processes such as rRNA synthesis and cell growth. FGFR1 translocation requires p38 MAPK activation. In the nucleus, many transcription factors are phosphorylated and activated by p38 MAPKs in response to different stimuli. Classical examples include ATF1, ATF2, ATF6, ELK1, PTPRH, DDIT3, TP53/p53 and MEF2C and MEF2A. The p38 MAPKs are emerging as important modulators of gene expression by regulating chromatin modifiers and remodelers. The promoters of several genes involved in the inflammatory response, such as IL6, IL8 and IL12B, display a p38 MAPK-dependent enrichment of histone H3 phosphorylation on 'Ser-10' (H3S10ph) in LPS-stimulated myeloid cells. This phosphorylation enhances the accessibility of the cryptic NF-kappa-B-binding sites marking promoters for increased NF-kappa-B recruitment. Phosphorylates CDC25B and CDC25C which is required for binding to 14-3-3 proteins and leads to initiation of a G2 delay after ultraviolet radiation. Phosphorylates TIAR following DNA damage, releasing TIAR from GADD45A mRNA and preventing mRNA degradation. The p38 MAPKs may also have kinase-independent roles, which are thought to be due to the binding to targets in the absence of phosphorylation. Protein O-Glc-N-acylation catalyzed by the OGT is regulated by MAPK14, and, although OGT does not seem to be phosphorylated by MAPK14, their interaction increases upon MAPK14 activation induced by glucose deprivation. This interaction may regulate OGT activity by recruiting it to specific targets such as neurofilament H, stimulating its O-Glc-N-acylation. Required in mid-fetal development for the growth of embryo-derived blood vessels in the labyrinth layer of the placenta. Also plays an essential role in developmental and stress-induced erythropoiesis, through regulation of EPO gene expression. Isoform MXI2 activation is stimulated by mitogens and oxidative stress and only poorly phosphorylates ELK1 and ATF2. Isoform EXIP may play a role in the early onset of apoptosis. Phosphorylates S100A9 at 'Thr-113'. Serine/threonine kinase which acts as an essential component of the MAP kinase signal transduction pathway.
EC number: EC 2.7.11.24
Class: Kinase
Synonyms: SAPK2A; P38 mitogen activatedprotein kinase; P38 Mitogen-activatedprotein kinase alpha; Mitogen-activated protein kinase p38 alpha; Mitogen-activated protein kinase 14; MXI2; MAX-interacting protein 2; MAPK 14; MAP kinase p38alpha; MAP kinase p38 alpha; MAP kinase MXI2; MAP kinase 14; Cytokine suppressive anti-inflammatory drug-binding protein; Cytokine suppressive anti-inflammatory drug binding protein; CSPB1; CSBP2; CSBP1; CSBP; CSAID-binding protein; CSAID binding protein; CRK1
Gene: MAPK14
Target: Stress-activated protein kinase 2a (p38 alpha)
